Organism: Homo sapiens
Source: Harmonizome dataset COSMIC Cell Line Gene Mutation Profiles
Set type: cell line
Association: gene-cell line associations by mutation of gene in cell line
Measurement: gene mutation by data aggregation

Genes (521):
ABCA3, ABCC1, ABCC4, ABCD4, ABCF3, ABL2, ACSS3, ADAMTS12, ADAMTS7, ADAMTSL2, ADAR, ADCYAP1R1, ADGB, ADGRA3, ADRB2, AFG3L2, AGAP6, AGAP7P, AGFG2, AKR1B10, ALDH5A1, ALDH8A1, ALG1L1P, ALMS1, ALS2,
AMOT, ANK1, ANK3, ANKMY1, ANKMY2, AP2A2, APBA1, APOA4, APOL2, AQP9, ARHGAP31, ARHGEF12, ARIH1, ARL13A, ASAP3, ASB4, ATF7IP, ATP12A, ATP1A4, ATP2A3, ATP5MC2, ATP6V0A1, ATP6V1A, AXL, BAZ2A,
BLOC1S5, BMAL2, BMPR2, BNIP2, BPIFA1, BRPF1, BSN, BTBD7, BTN2A2, C1QTNF8, C7, CABIN1, CACNA1H, CAMK1D, CAMSAP1, CAPRIN2, CASKIN2, CASZ1, CATSPERT, CCDC116, CCDC71, CCDC88B, CCL23, CCL4L2, CCN3,
CCSER2, CCT8L2, CD96, CDC25B, CDH17, CDS2, CECR2, CENPF, CEP68, CFAP46, CFAP65, CHD5, CHD7, CHD9, CHL1, CHMP1A, CIMAP1B, CLCN7, CLEC12B, CLTA, COG5, COL13A1, COL14A1, COL18A1, COL25A1,
COL6A2, COMMD9, CPAMD8, CPB1, CPEB2, CPNE4, CPZ, CRABP2, CRELD1, CSF2RB, CSMD1, CTIF, CYP11B2, CYP4F11, CYP4F8, CYTIP, DAB1, DCAF8L1, DCHS2, DCLK2, DCLRE1B, DCP1B, DCUN1D3, DDB2, DET1,
DHX57, DIMT1, DIO2, DIPK1C, DMD, DNAH1, DNAH11, DNAH3, DNAJC5B, DOCK2, DSG3, ECM1, EDARADD, EEF2K, EHMT2, EIF4E2, ELFN2, ELOVL3, ELP3, EML5, ENOX1, EP300, EPC1, ESYT2, EVC2,
FAM13C, FAM181B, FAM182B, FARP1, FEM1A, FER1L6, FFAR4, FHIP1B, FHL2, FLG, FLNB, FLT4, FMN2, FN1, FNDC9, FNIP2, FOSL2, FOXS1, FRAS1, FREM3, FYRD1, GABRA5, GAK, GALK1, GALNT8,
GAPVD1, GGT5, GLI1, GLRA1, GNAS, GPC6, GPR179, GPR45, GPRC5C, GPRIN2, GREM2, GRIK4, GSE1, GYPA, HABP2, HAPLN2, HAUS6, HBB, HDAC5, HEATR1, HECTD3, HMCN1, HNRNPCL1, HRNR, HSPG2,
IAH1, IFT88, IGFN1, IGSF1, IGSF3, IL16, IL1RAP, IL6R, INSYN2B, IQGAP2, IRAK1, ITGA2, ITGA8, ITGAE, ITGB2, ITGB3, IVL, JAG1, JAKMIP3, JCAD, JUP, KBTBD3, KCNJ11, KCNK13, KCNT2,
KDR, KEAP1, KEL, KIAA0513, KIAA0825, KIAA1671, KIF15, KIR3DL3, KLC2, KLHL36, KMT2D, KPRP, KRT8, KRTAP5-2, LAMB4, LCE1C, LEKR1, LIMD1, LIMK2, LMNTD1, LMO7, LMTK3, LRIG3, LRRC23, LRRC25,
LRRC45, LRRIQ3, LRRK1, LYPLAL1, LZTS1, MACF1, MAP4K3, MATK, MBL2, MC5R, MCM9, MDC1, ME1, ME2, MED20, METTL22, MGAM, MGAT3, MGAT5B, MID2, MIIP, MIOS, MMP26, MORC2, MRM1,
MST1, MTUS2, MUC12, MUC16, MUC2, MUC21, MUC3A, MUC3B, MUC4, MUC5AC, MUC5B, MYH10, MYH14, MYH2, MYO3A, MYOM3, NAA35, NCKAP5L, NCOA6, NDUFS1, NELL2, NINL, NLRC3, NLRP13, NLRP2,
NLRP3, NOD2, NOXRED1, NPTXR, NRCAM, NRP2, NRXN3, NUDT3, OC90, OR13A1, OR2AJ1, OR2M2, OR2T1, OR2T3, OR2T33, OR4A5, OR4K5, OR4M2, OR5B12, OR5L1, OR6T1, OR8H2, OXNAD1, PAG1, PAK1,
PAPPA2, PAQR6, PCDH18, PCDHB15, PCDHGA5, PCLO, PCSK6, PDCD6IP, PDE1C, PDGFD, PEAR1, PHF14, PHF8, PHLDB2, PIGO, PIGQ, PITRM1, PKHD1, PKHD1L1, PLA2G6, PLD2, PLEKHA2, PLEKHO1, PLPP7, PML,
PNKD, PPP1R16B, PPP1R3A, PRAMEF1, PRAMEF12, PRB2, PRDM15, PRDM9, PRICKLE4, PRKAA2, PRKAG2, PRKAR1B, PRODH, PROKR2, PROZ, PRPF3, PRPSAP2, PRRC2C, PRSS16, PSMA2, PSMA3, PTPRT, PYGM, PYHIN1, RAB29,
RANBP3L, RASA1, RASGEF1B, RCBTB2, RCC1, REEP5, REG3G, RELN, REPS1, RFNG, RFX1, RGS19, RGS9, RIMS1, RNASEH1, RNASEH2C, RNF2, RPGRIP1L, RPS12, RPTOR, RRBP1, RRP12, RTTN, RYR2, S100A4,
S100A9, SALL2, SCN10A, SCN11A, SCN4A, SCN5A, SCUBE3, SEC16B, SEMA6C, SENP7, SETBP1, SGMS2, SGO1, SH3RF3, SH3TC1, SIAE, SIRT5, SIT1, SKOR2, SLAMF1, SLC10A7, SLC12A1, SLC12A7, SLC13A5, SLC14A2,
SLC18A2, SLC25A26, SLC32A1, SLC4A4, SLC68A1, SLC7A13, SMAD4, SMC5, SMG1, SNAP47, SNX13, SPAG8, SPATA13, SPATA20, SPEF2, SPG7, SPHKAP, SPTA1, ST6GAL2, STAB2, STK11, STRN, STX6, SYNE2, TACC3,
TAGAP, TAS2R31, TAS2R43, TAS2R46, TDRD6, TDRD9, TEK, TG, TGIF2, THRA, TICAM1, TM9SF3, TMEM120B, TMEM204, TMEM63B, TMTC3, TNRC6B, TP53, TPMT, TRIM61, TRIP6, TRPC6, TSPOAP1, TTC29, TTN,
UBE3A, UGT3A1, UGT3A2, UNC13C, UNC79, USH2A, USP29, USP35, USP42, UTP4, UTRN, VIL1, VIRMA, VPS13C, VWA3A, WDFY4, WFS1, WIZ, XPO4, ZBED4, ZBTB8B, ZC3H18, ZDBF2, ZDHHC17, ZFHX3,
ZFP2, ZKSCAN7, ZNF18, ZNF197, ZNF215, ZNF345, ZNF358, ZNF43, ZNF471, ZNF518B, ZNF536, ZNF550, ZNF646, ZNF669, ZNF714, ZNF732, ZNF804B, ZNF99, ZP2, ZRANB3, ZSCAN22

Set: UMC-11
disease: carcinoid (Cell Line Ontology, CLO_0009483)
